# ZNF334 (zinc finger protein 334)

Organism: Homo sapiens
Source: ChEA3 tissue library, breast
Content: genes co-expressed with the factor in samples of this tissue

Co-expressed genes (300):
FBF1, VCY, VCY1B, ABO, TPTEP1, RP1-34B20.4, AMY2B, ZNF662, TRAPPC3L, C12orf76, ARSFP1, AP000705.8, ZNF840P, ZNF677, WHAMMP2, SOCS2P2, RABGAP1L, IGLV11-55, RP11-726G1.1, RBM6, ZNF542P, ZNF365, WHAMMP3, DNAH12, L3MBTL1,
RCOR3, AMN1, WASH6P, CCDC30, FAXDC2, GSTM2, GSAP, RABL2A, ZNF154, ZNF280D, PLCD4, SDCCAG8, RAB3C, ZNF471, CCDC57, N4BP2L1, PLEKHA5, CCDC91, ZNF667, SSUH2, BEX4, CAPN11, ZSCAN30, RP11-142C4.4, CEP162,
RP11-568K15.1, SZT2, PTPN18, VWA5A, SAXO4, ZNF83, IGLVI-56, HERC2P9, TPH2, KCNRG, DLGAP1, RP11-552F3.12, ABCA9, PATL2, ODF2L, ZNF577, LAMP5, ZNF266, SULT1C4, PARVB, ARMC3, ZGLP1, CYP3A5, PCMTD1, DRC8,
ZNF528, ATL1, SSBP2, AIG1, CPNE5, QTMAN, SH3TC2, CENPT, CARD8, JAM3, VSIG2, M1AP, ZNF429, GLYATL1P2, KCNMB1, CCT6A3P, BEND2, ZNF37BP, NAPB, ZNF846, TMSB4Y, GFI1B, TRPC2, PKHD1L1, MTRFR,
ZNF320, GGTA1P, LRRC27, METTL22, RHD, ZNF626, GOLGA8N, INTU, TEX9, DMAC2L, TTLL3, FBXO15, GCSAML, SNRPN, ANKRD10, TSNAXIP1, MTHFD2L, CFAP69, ICAM2, BEST3, HACD4, ANKRD55, CCDC144A, USP33, TMC3,
GOLGA2P5, NPIPB5, MEI1, LINC00680, EGF, AMT, RGS6, PPBPP2, VN1R110P, ABTB1, BCO2, MBD5, DNM3, GJC3, RP11-504P24.3, SMPD4P1, KRTAP8-2P, USP32P1, IL15, ZNF844, ANKRD36BP2, ZNF585A, RGPD6, TLR5, RP11-578F21.9,
MAP1LC3A, ZMYND12, FAM228B, RP11-142C4.5, TRBV7-5, ARHGAP6, RP11-578C11.2, CYP46A1, LIPC, ENTHD1, EFCAB5, PLA2G4C, ETV6, PCYT1B, GP5, MARCHF2, RP1-274L7.4, KLRA1P, FSTL4, RP3-370M22.8, MSH5, DAPP1, CCDC169, SLC27A1, ZNF264,
METTL21EP, CCDC148, EPPIN, TFPI, SUCNR1, CFAP91, EFHC2, SCGB1C1, HTR2A, TREML1, FBXO44, AVIL, CFAP161, KANSL3, RP11-153M7.3, DDX11L2, LIMS3, NEXN, GP6, LANCL3, RP4-639J15.2, KCNAB3, LOXHD1, CABP5, PLEKHA8P1,
MRPL38, LY6G6F, LIMS1, CACNA1C, OFD1, MTFR1L, MYLK, GUCY1B1, RP11-1180F24.1, SCGB1C2, BET1, SLFN12L, PTP4A2P2, WBP2, ZC3H12B, CCDC66, RP11-798K23.5, GOLGA8J, GRAP2, FMO5, GLYATL1P1, EFCAB6, TAL1, SBSPON, TRIM58,
MMRN1, SELP, ZC3H6, GSTA6P, NPPA, PPBP, RP5-1055C14.6, MTND5P13, RARRES2P1, MORC1, ACRBP, CD84, PGBD4P1, ZNF506, RP11-159D12.5, XXBAC-BPG32J3.20, SERP2, CFLAR, H1-12P, FLI1, CLEC1B, MPL, BIN2, CDIP1, STON2,
CECR7, MPIG6B, NAT8B, CA13, ATP9B, NOPCHAP1, SPTB, TNFSF4, OR2B2, CCDC175, CAPS2, MPV17L, AGAP4, TM6SF1, RNF212B, CD226, LY6G6D, MTRNR2L7, TMEM91, RPL37AP1, PTGS1, ZNF385D, ZNF767P, FAM81B, TLK1,
TCTN1, AC006116.27, CMTM5, ENKUR, SEC14L5, SH3BGRL2, ZNF559-ZNF177, KCNE3, MIPOL1, GLIPR1L2, RGS18, TMEM44, GPR173, STPG4, EP400P1, NCBP2L, ARHGEF9, ADAMTSL3, H2BC16P, OR2R1P, TRBV5-4, CH17-472G23.2, TRBV28, DAPK2, CXCR2P1
